Organism: Saccharomyces cerevisiae S288C
Source: Gene Ontology annotations
Aspect: molecular function
Evidence codes: IDA direct assay; IEA electronic annotation

Genes annotated directly (2):
- HAM1 (nucleoside triphosphate pyrophosphohydrolase HAM1): enables, IDA PMID:22531138
- PCD1: enables, IEA

GO term: dATP diphosphatase activity
Catalysis of the reaction: dATP + H2O = dAMP + H+ + diphosphate.
Identifier: GO:0008828
Synonyms: 2-hydroxy-(d)ATP pyrophosphatase activity; 2-hydroxy-(deoxy)adenosine-triphosphate pyrophosphatase activity; dATP pyrophosphohydrolase activity
Parent terms: is a nucleoside triphosphate diphosphatase activity
